Platelet, Blood
Homo sapiens, singleCellBase

Papers: Early Detection of Peripheral Blood Cell Signature in Children Developing beta-Cell Autoimmunity at a Young Age | Interferon lambda promotes immune dysregulation and tissue inflammation in TLR7-induced lupus | DISC:a highly scalable and accurate inference of gene expression and structure for single-cell transcriptomes using semi-supervised deep learning | Single-cell analysis of two severe COVID-19 patients reveals a monocyte-associated and tocilizumab-responding cytokine storm | Single-cell landscape of immunological responses in patients with COVID-19
Tissue: Blood

Markers, PMID 31311800 (1):
- PPBP (pro-platelet basic protein)

Markers, PMID 32094169 (1):
- PPBP (pro-platelet basic protein)

Markers, PMID 32650816 (1):
- PPBP (pro-platelet basic protein)

Markers, PMID 32764665 (1):
PPBP

Markers, PMID 32788748 (1):
PPBP

Markers, PMID 32978242 (1):
- HDC (histidine decarboxylase)
